Drugs and their targets in the Therapeutic Target Database (DSigDB)
Organism: Homo sapiens
Each line gives the genes, then the name.

inhibitor of AKR1B1 -> SureCN6207186
inhibitor of AKR1B1 -> CHEMBL305164
inhibitor of AKR1B1 -> SureCN6205793
inhibitor of AKR1B1 -> 7-Hydroxy-4-phenylcoumarin
inhibitor of AKR1B1 -> Palbinone
inhibitor of AKR1B1 -> CHEMBL399598
inhibitor of AKR1B1 -> SureCN6205548
inhibitor of AKR1B1 -> benzothiazole, 19
inhibitor of AKR1B1; drug s of AKR1B1 -> epalrestat
inhibitor of AKR1B1 -> CHEMBL93723
drug s of AKR1B1 -> Ranirestat
inhibitor of AKR1B1 -> CHEMBL442920
inhibitor of AKR1B1 -> benzofuran, 22
inhibitor of AKR1B1 -> SureCN6207869
inhibitor of AKR1B1 -> AC1NSZGN
inhibitor of AKR1B1 -> CHEMBL413566
inhibitor of AKR1B1 -> CHEMBL56730
inhibitor of AKR1B1; drug s of AKR1B1 -> FIDARESTAT(STEREOISOMER)
inhibitor of AKR1B1 -> 2-benzyl-7-hydroxy-chromen-4-one
inhibitor of AKR1B1 -> isorhamnetin 3-O-rhamnoside
inhibitor of AKR1B1 -> CHEMBL292697
inhibitor of AKR1B1 -> glyceraldehyde
inhibitor of AKR1B1, ACE -> Isoquercitrin
inhibitor of AKR1B1, ACE -> Astragalin
inhibitor of AKR1B1, ESR1, ESR2 -> daidzein
inhibitor of AKR1B1; drug s of AKR1B1, MS4A1 -> Sorbinil
inhibitor of AKR1C3 -> 3-Phenoxybenzoic acid
inhibitor of AKR1C3 -> 3-Phenylcyclopentanecarboxylic acid
inhibitor of AKR1C3 -> EM-1424
inhibitor of AKR1C3 -> CHEMBL540746
inhibitor of AKR1C3 -> 2,2-Dibenzylcyclopentanol
inhibitor of AKR1C3 -> CHEMBL562352
inhibitor of AKR1C3 -> CHEMBL387536
inhibitor of AKR1C3 -> EM1396
inhibitor of AKR1C3 -> RUTIN
inhibitor of AKR1C3 -> 2-[(2,2-diphenylacetyl)amino]benzoic Acid
inhibitor of AKR1C3 -> CHEMBL538612
inhibitor of AKR1C3 -> Diclofenac sodium
inhibitor of AKT1, AKT2, AKT3 -> thermozymocidin
inhibitor of AKT1, AKT2, AKT3 -> A-443654
